# decreased fetal weight

Organism: Mus musculus (genes given as human orthologs)
Source: Harmonizome dataset MPO Gene-Phenotype Associations
Set type: phenotype
Association: gene-phenotype associations from phenotyping studies of knockout mice
Measurement: association by various assays depending on phenotype

reduced weight of a fetus compared to controls (sensu Mus: from E14 through birth) (Mammalian Phenotype Ontology, MP_0009431)

Genes (53):
BRCA2 IGF2 MEG3 SLC17A6 MAPK6 MEST E2F3 PLK2 TRPM6 IGF2R TRIP11 FOXJ1 LLGL2 IRS1 ADAM17 SSR3 PON3 FOS ELOVL1 CPAP TNIP1 HELLS ANK1 NIPBL GLG1
DGAT2 RAF1 STAC3 ERVFRD-1 ATMIN GHR CSNK1D PHLDA2 HGF SIN3B DNM3OS ABCA12 C3 NMNAT2 LGR4 ELOVL4 CBFA2T2 NABP2 NKX2-1 LIN28A IGF2BP1 DPH1 PTP4A2 GJB5 PLAGL1
CITED1 FGF9 FST

Link: http://www.informatics.jax.org/searches/Phat.cgi?id=MP:0009431
